Dowling-Degos disease
Danio rerio, Alliance of Genome Resources disease annotations

A pigmentation disease characterized by a reticulate pattern of abnormally dark skin coloring, particularly in the body's folds and creases.

Identifier: DOID:0060256
Synonyms: acropigmentatio reticularis; dark dot disease; DDD; Dowling-Degos-Kitamura disease; reticular pigment anomaly of flexures; RPK
Parent terms: is a Hyperpigmentation; is a Genetic Skin Diseases; is a Papulosquamous Skin Diseases
Child terms with annotated genes: reticulate acropigmentation of Kitamura (2)
Evidence codes: IEA electronic annotation

Associated genes (3):
- krt5 (keratin 5): implicated via orthology, IEA based on KRT5 (Hsa)
- pofut1 (protein O-fucosyltransferase 1): implicated via orthology, IEA based on POFUT1 (Hsa)
- poglut1 (protein O-glucosyltransferase 1): implicated via orthology, IEA based on POGLUT1 (Hsa)

Further genes annotated to more specific terms (2):
- adam10a (ADAM metallopeptidase domain 10a)
- adam10b (ADAM metallopeptidase domain 10b)
